Gene set: slc26a9
Organism: Homo sapiens
Source: Harmonizome dataset GeneRIF Biological Term Annotations
Set type: biological term
Association: gene-biological term associations from literature-supported statements describing functions of genes
Measurement: association by literature curation
solute carrier family 26 (anion exchanger), member 9. This gene is one member of a family of sulfate/anion transporter genes. Family members are well conserved in their genomic (number and size of exons) and protein (aa length among species) structures yet have markedly different tissue expression patterns. The product of this gene is a highly selective chloride ion channel regulated by WNK kinases. Alternative splicing results in multiple transcript variants encoding differing isoforms.[provided by RefSeq, Dec 2008] (NCBI Entrez Gene Database, 115019)

Genes (2):
- CFTR (CF transmembrane conductance regulator)
- SLC26A9 (solute carrier family 26 member 9)
